Gene set: taurine metabolic process
Species: Homo sapiens
Database: Harmonizome dataset GO Biological Process Annotations 2023
Description: The chemical reactions and pathways involving taurine (2-aminoethanesulfonic acid), a sulphur-containing amino acid derivative important in the metabolism of fats. (Gene Ontology, GO_0019530)
Link: http://amigo.geneontology.org/amigo/term/GO_0019530
Set type: biological process
Association: gene-biological process associations from curated gene annotations
Measurement: association by literature curation

Genes (8):
BAAT CDO1 CSAD FMO1 FMO3 GHR STAT5A STAT5B
